Stomach_Li10_19genes
Homo sapiens, GeneSigDB

Table 3. Genes commonly down-regulated in gastric cancer

Tissue: Stomach
Study organism: Human
Platform: Custom cDNA Array
Source paper: PMID 20686847, Table31

Genes (16):
APOD, CKB, CYFIP2, DMBT1, FABP4, GPX3, IGF2, IL32, P3H2, PABPC4, PLPP3, PPP1R3C, PPP2R3A, SORBS2, TSC22D3, TXNIP
